Organism: Homo sapiens
Source: Harmonizome dataset HMDB Metabolites of Enzymes
Set type: metabolite
Association: protein-metabolite associations by manual literature curation
Measurement: association by literature curation

Genes (77):
- ATP10B (ATPase phospholipid transporting 10B (putative))
- CEPT1 (choline/ethanolamine phosphotransferase 1)
- PLSCR3 (phospholipid scramblase 3)
- PLA2G2C (phospholipase A2 group IIC)
- PEBP4 (phosphatidylethanolamine binding protein 4)
- PLSCR1 (phospholipid scramblase 1)
- PLA2G10 (phospholipase A2 group X)
- PLD1 (phospholipase D1)
- PLD6 (phospholipase D family member 6)
- ATP8B4 (ATPase phospholipid transporting 8B4 (putative))
- PLA2G4B (phospholipase A2 group IVB)
- PCYT1B (phosphate cytidylyltransferase 1B, choline)
- CHKA (choline kinase alpha)
- LCAT (lecithin-cholesterol acyltransferase)
- PLTP (phospholipid transfer protein)
- PLA2G2A (phospholipase A2 group IIA)
- PITPNA (phosphatidylinositol transfer protein alpha)
- PLA2G12B (phospholipase A2 group XIIB)
- ATP8B3 (ATPase phospholipid transporting 8B3)
- PLA2G4E (phospholipase A2 group IVE)
- PLA2G15 (phospholipase A2 group XV)
- ABCB4 (ATP binding cassette subfamily B member 4)
- PNPLA6 (patatin like domain 6, lysophospholipase)
- ATP11C (ATPase phospholipid transporting 11C (ATP11C blood group))
- ATP11A (ATPase phospholipid transporting 11A)
- ATP10A (ATPase phospholipid transporting 10A (putative))
- ATP8A2 (ATPase phospholipid transporting 8A2)
- PEMT (phosphatidylethanolamine N-methyltransferase)
- ARFGAP1 (ARF GTPase activating protein 1)
- LPCAT2 (lysophosphatidylcholine acyltransferase 2)
- PEBP1 (phosphatidylethanolamine binding protein 1)
- PCYT1A (phosphate cytidylyltransferase 1A, choline)
- APOA5 (apolipoprotein A5)
- PLA2G12A (phospholipase A2 group XIIA)
- SGMS1 (sphingomyelin synthase 1)
- PLA2G3 (phospholipase A2 group III)
- PLSCR5 (phospholipid scramblase family member 5)
- SCGB1A1 (secretoglobin family 1A member 1)
- ATP11B (ATPase phospholipid transporting 11B (putative))
- PLA2G2D (phospholipase A2 group IID)
- BDH1 (3-hydroxybutyrate dehydrogenase 1)
- PLA2G4C (phospholipase A2 group IVC)
- CLC (Charcot-Leyden crystal galectin)
- PLCD3 (phospholipase C delta 3)
- PLA2G6 (phospholipase A2 group VI)
- LYPLA1 (lysophospholipase 1)
- PITPNM3 (PITPNM family member 3)
- PLSCR2 (phospholipid scramblase 2)
- ATP8A1 (ATPase phospholipid transporting 8A1)
- PLSCR4 (phospholipid scramblase 4)
- PLD2 (phospholipase D2)
- PLA2G1B (phospholipase A2 group IB)
- PLA2G4A (phospholipase A2 group IVA)
- PLD3 (phospholipase D family member 3)
- PLA2G5 (phospholipase A2 group V)
- MOGAT2 (monoacylglycerol O-acyltransferase 2)
- LYPLA2 (lysophospholipase 2)
- SGMS2 (sphingomyelin synthase 2)
- PLB1 (phospholipase B1)
- PLA2G2F (phospholipase A2 group IIF)
- ATP8B1 (ATPase phospholipid transporting 8B1)
- ATP8B2 (ATPase phospholipid transporting 8B2)
- ATP10D (ATPase phospholipid transporting 10D (putative))
- CHPT1 (choline phosphotransferase 1)
- PLD4 (phospholipase D family member 4)
- ATP9A (ATPase phospholipid transporting 9A)
- PITPNM1 (phosphatidylinositol transfer protein membrane associated 1)
- PLA2G4D (phospholipase A2 group IVD)
- PITPNB (phosphatidylinositol transfer protein beta)
- LPCAT3 (lysophosphatidylcholine acyltransferase 3)
- PLA2G2E (phospholipase A2 group IIE)
- PTDSS1 (phosphatidylserine synthase 1)
- LRAT (lecithin retinol acyltransferase)
- PLA2G4F (phospholipase A2 group IVF)
- PITPNM2 (phosphatidylinositol transfer protein membrane associated 2)
- LPCAT1 (lysophosphatidylcholine acyltransferase 1)
- PCTP (phosphatidylcholine transfer protein)

Gene list: PC(15:0/20:5(5Z,8Z,11Z,14Z,17Z))
Link: http://www.hmdb.ca/metabolites/HMDB07951
